Organism: Homo sapiens
Source: Enrichr library Rare Diseases AutoRIF Gene Lists
Set type: genes associated with a disease
Resource: https://amp.pharm.mssm.edu/geneshot/

Genes (44):
ACE, AIDA, ARC, BAX, BCR, BRAF, CAST, CHIA, CIC, CLTCL1, EGFR, EN2, F5, FGF8, GCK, HHIP, HOXD13, HP, HTR5A, KIT, LBP, LFNG, MARCO, MBTPS1, MICB,
MNX1, MORN1, NOP53, NUCLEOLIN, PAM, PDX1, PDZD2, POLE, PTEN, PTER, RHD, RHEB, SHH, SKI, SMS, SPTBN5, TBX6, VANGL1, WNT3

Gene list: Sacral agenesis
